ribosome biogenesis
Nakaseomyces glabratus CBS 138, Gene Ontology annotations

A cellular process that results in the biosynthesis of constituent macromolecules, assembly, and arrangement of constituent parts of ribosome subunits; includes transport to the sites of protein synthesis.

Identifier: GO:0042254
Synonyms: ribosome biogenesis and assembly
Parent terms: is a ribonucleoprotein complex biogenesis
Child terms with annotated genes: rRNA processing (35); ribosome assembly (6); ribosomal large subunit biogenesis (4); ribosomal small subunit biogenesis (12)
Aspect: biological process
Evidence codes: IEA electronic annotation

Genes annotated directly: acts upstream of or within, IEA (16):
CAGL0D03300g, CAGL0L04950g, CAGL0E02343g, CAGL0J09614g, CAGL0D00880g, CAGL0G07843g, RPP0, CAGL0E03938g, CAGL0J10802g, CAGL0I03234g, CAGL0H02057g, CAGL0F06853g, CAGL0E05874g, CAGL0G07535g, CAGL0L04114g, CAGL0I10670g

Further genes annotated to more specific terms (43):
CAGL0L10516g, CAGL0F07645g, CAGL0M02849g, CAGL0D04180g, CAGL0M05775g, CAGL0J10890g, CAGL0K02387g, CAGL0H06985g, CAGL0D05016g, CAGL0B00220g, CAGL0G00484g, CAGL0B00484g, TIF6, CAGL0I02376g, CAGL0K09614g, CAGL0G09130g, CAGL0D05874g, CAGL0I07975g, CAGL0H02937g, CAGL0K05555g, CAGL0K06061g, CAGL0K08382g, CAGL0G01991g, CAGL0L04510g, CAGL0F01551g,
CAGL0M05885g, CAGL0H09724g, CAGL0M10197g, CAGL0L11638g, IPI1, CAGL0K05049g, CAGL0C00737g, CAGL0L07678g, CAGL0E02717g, CAGL0M11836g, CAGL0L00341g, CAGL0J00891g, CAGL0D03740g, CAGL0M04829g, CAGL0J01265g, CAGL0E00363g, CAGL0H02079g, CAGL0I10989g
